# respiratory burst

Organism: Bos taurus
Source: Gene Ontology annotations
Aspect: biological process
Evidence codes: IBA biological aspect of ancestor; IEA electronic annotation

A phase of elevated metabolic activity, during which oxygen consumption increases; this leads to the production, by an NADH dependent system, of hydrogen peroxide (H2O2), superoxide anions and hydroxyl radicals.

Genes annotated directly (1):
- NCF1 (neutrophil cytosolic factor 1): involved in, IBA

Genes annotated directly: involved in, IEA (4):
- CYBB (cytochrome b-245 beta chain)
- NCF4 (neutrophil cytosolic factor 4)
- NCF2 (neutrophil cytosolic factor 2)
- CYBA (cytochrome b-245 alpha chain)

Further genes annotated to more specific terms (1):
CYBC1

Identifier: GO:0045730
Synonyms: metabolic burst; oxidative burst
Parent terms: is a metabolic process
Child terms with annotated genes: respiratory burst involved in defense response (1)
